Disease: gastric cardia adenocarcinoma
Species: Rattus norvegicus
Database: Alliance of Genome Resources disease annotations
Identifier: DOID:6271
Synonyms: adenocarcinoma of cardia of stomach; adenocarcinoma of gastric cardia
Parent terms: is a gastric adenocarcinoma; is a gastric cardia carcinoma
Evidence codes: IEA electronic annotation

Associated genes (2):
- Alb (albumin): marker via orthology, IEA based on ALB (Hsa)
- Xrcc1 (X-ray repair cross complementing 1): implicated via orthology, IEA based on XRCC1 (Hsa)
